Organism: Mus musculus
Source: miEAA, miRWalk GO mature

microRNAs (10):
mmu-miR-149-5p, mmu-miR-15a-5p, mmu-miR-24-3p, mmu-miR-26a-5p, mmu-miR-301b-3p, mmu-miR-30e-5p, mmu-miR-324-3p, mmu-miR-541-5p, mmu-miR-7b-5p, mmu-miR-9-5p

microRNA set: GO0050807 regulation of synapse organization
